Organism: Caenorhabditis elegans
Source: WormBase anatomy annotations

Genes expressed here (3):
- hlh-2 (Helix-loop-helix protein hlh-2): WBPaper00002826
- pal-1 (Homeobox protein pal-1): WBPaper00004499
- hcp-3 (Histone H3-like centromeric protein hcp-3): uncertain, WBPaper00005281

Genes expressed here: WBPaper00040986 (38):
- aptf-4 (Transcription factor aptf-4)
- attf-2 (AT hook Transcription Factor family)
- B0310.2 (C2H2-type domain-containing protein;Putative zinc finger protein B0310.2)
- C25D7.10 (TPT domain-containing protein)
- C50F7.5 (Basic proline-rich protein)
- cdc-5L (Cell division cycle 5-like protein)
- ceh-21 (Homeobox protein ceh-21)
- ceh-41 (Homeobox domain-containing protein)
- dhhc-10 (Palmitoyltransferase)
- eef-1A.1 (Elongation factor 1-alpha)
- egl-27 (Egg-laying defective protein 27;GATA-type domain-containing protein)
- elt-1 (GATA-type domain-containing protein;Transcription factor elt-1)
- elt-6 (Transcription factor elt-6)
- eor-1 (C2H2-type domain-containing protein;Zinc finger protein)
- F16B12.6 (DUF7747 domain-containing protein)
- hmg-1.2 (High mobility group protein 1.2)
- lin-26 (Transcription factor lin-26)
- lin-39 (Homeobox protein lin-39)
- lir-2 (C2H2-type domain-containing protein)
- mir-57 (ncRNA)
- mml-1 (BHLH domain-containing protein;Protein WBSCR14 homolog)
- moe-3 (CCCH-type zinc finger protein moe-3)
- nfyb-1 (Nuclear transcription factor Y subunit nfyb-1)
- nhr-171 (Nuclear receptor domain-containing protein)
- nhr-23 (Nuclear hormone receptor family member nhr-23)
- nhr-25 (Nuclear hormone receptor family member nhr-25)
- nhr-49 (NR LBD domain-containing protein;Nuclear hormone receptor family member nhr-49)
- nhr-68 (NR LBD domain-containing protein;Nuclear hormone receptor family member nhr-68)
- nhr-69 (Nuclear hormone receptor family member nhr-69)
- pbrm-1 (Bromo domain-containing protein;HMG box domain-containing protein)
- R144.3 (C2H2-type domain-containing protein)
- saeg-2 (Suppressor of activated egl-4 protein 2)
- sma-9 (Transcription factor sma-9)
- sup-37 (C2H2-type domain-containing protein)
- swsn-7 (ARID domain-containing protein;SWI/SNF chromatin remodeling complex subunit swsn-7)
- T22C8.3 (C2H2-type domain-containing protein)
- tbx-8 (T-box transcription factor tbx-8)
- tbx-9 (T-box transcription factor tbx-9)

Structure: Cpaap
embryonic cell
Identifier: WBbt:0006594
Parent terms: is a embryonic cell
